Organism: Mus musculus
Source: miEAA, TransmiR Transcription factors precursor

microRNAs (1):
- mmu-mir-6236

microRNA set: Rarg
